KYSE140
Homo sapiens, Harmonizome dataset CCLE Cell Line Gene CNV Profiles

disease: carcinoma, squamous cell (Cell Line Ontology, CLO_0007128)

Set type: cell line
Association: gene-cell line associations by copy number variation of gene across cell lines
Measurement: copy number variation by microarray

High copy number (260):
TNPO1, CARTPT, MIR4803, MAP1B, PTCD2, MRPS27, MIR4804, ZNF366, KLHL24, YEATS2, BTF3, ANKRA2, UTP15, FOXD1, ARHGEF28, TMEM174, TMEM171, FCHO2, ARL13B, MCCC2, KLHL6, MCF2L2, SNHG33, LAMP3, B3GNT5,
DCUN1D1, MCCC1, PKD2L2, FAM13B, CDC25C, GFRA3, FAM53C, REEP2, WNT8A, DNAJC19, FXR1, ETF1, SNORD63, HSPA9, EGR1, ATP11B, SH2D1A, PROS1, BRD8, KIF20A, CDC23, SIL1, LRRTM2, DMRTA1, LINC01239,
KRTAP5-11, MTAP, NME5, SOX2-OT, SOX2, FLJ46066, CTNNA1, GUF1, GNPDA2, YIPF7, ZBTB3, NADSYN1, DHCR7, FLJ42102, ELAVL2, IFNE, MIR31, IFNB1, IFNW1, IFNA4, IFNA7, IFNA21, IFNA14, IFNA17, MBL2,
IFNA5, IFNA22P, IFNA6, KLHL9, IFNA13, IFNA2, IFNA8, IFNA1, DHRS4L2, DHRS4-AS1, MIR31HG, IFNA16, CARMIL3, NRL, CPNE6, DHRS4L1, EMC9, DCAF11, PSME2, PSME1, FITM1, PCK2, RNF31, TSSK4, NEDD8,
MDP1, IRF9, NEDD8-MDP1, REC8, TM9SF1, GMPR2, IPO4, CHMP4A, TGM1, TINF2, LINC00879, HACD4, ARMCX2, ARMCX3, TCEAL6, BEX5, NXF5, ZMAT1, TCEAL2, DHRS4, IFNA10, CMA1, CBLN3, KHNYN, SDR39U1,
NFATC4, RIPK3, NYNRIN, LTB4R2, LTB4R, NOP9, RABGGTA, CIDEB, ADCY4, DHRS1, EPHX1, MIR1305, PNN, TRAPPC6B, MIA2, SEC23A, LOC100288846, GEMIN2, FBXO33, SLC6A13, FOCAD, GZMH, CTSG, GZMB, PXDNL,
MIR491, MIR4474, SLC24A2, MIR4473, MLLT3, LINC00639, NOX5, MIR1468, NSUN3, SSTR1, CLEC14A, GRIA3, STXBP6, AMER1, ASB12, DHFR2, MTRNR2L5, ZWINT, EGLN3, LOC100506071, COCH, STAG2, XIAP, FOXA1, G2E3,
SCFD1, ABLIM2, MTMR8, STX19, ARHGEF9, MIPOL1, MIR3664, MIR4307, NOVA1, SPIN4, SLC25A21-AS1, MIR624, AP4S1, STRN3, HECTD1, THOC2, MIR4503, KRTAP5-7, KRTAP5-8, KDM3B, SPTSSA, GPR33, DTD2, KRTAP5-10, KRTAP5-9,
PRKD1, HEATR5A, CFL2, BAZ1A, IGBP1P1, EAPP, LINC00645, KCNIP4-IT1, CLXN, SHANK2-AS1, PACRGL, PAX9, LINC01278, ARHGAP5-AS1, SNX6, GOLGA6L9, RPS17, MIR5586, FOXG1, PSMA6, NFKBIA, INSM2, PRORP, PPP2R3C, FAM177A1,
BRMS1L, PTCSC3, RALGAPA1, NKX2-8, NKX2-1, AKAP6, ARHGAP5, NUBPL, PPDPFL, UBE2Q2P2, LINC01551, SFTA3, MBIP, NPAS3, TENM1, SRP54, SNAI2, PTPRN2, C11orf24, SHANK2, LRP5, GSTT4, SLC25A21, CTTN, SCGN,
PPP6R3, FADD, MIR548K, PPFIA1, FAM74A1, PCDH15, ANO1, SNTG1, SYT2, GAL

Low copy number (408):
MAPRE2, ASB11, HPF1, H3-3A, CYTOR, OCRL, PUM2, TRIM60, PSG3, DCAF8L2, RAP1GDS1, EIF4ENIF1, TKTL2, TMA16, MCTP1, LOC100506085, FAM47A, GAREM1, NPY5R, NPY1R, GFUS, OR2T2, NUP50, KLF12, RNU6-69P,
OSBPL10-AS1, ANKRD30B, SNX9, SLC25A51, TBC1D5, HSP90AA6P, TSPAN5, SRGAP3, AADAT, MICU3, NFS1, ROMO1, MIR548G, MC3R, CPNE4, RBM39, HIVEP3, C20orf173, KLHL2, RBM12, MFAP3L, ITPRIP, SUMO1P1, ZNF217, GCNT7,
FAM209A, FAM209B, RTF2, CASS4, AURKA, CSTF1, MIMS2, SPAG4, CPNE1, ERGIC3, CEP250, GDF5, SACK1C, TMEM192, NORAD, CIMIP1, PFDN4, TFAP2C, SALL4, ZFP64, SPO11, MTRNR2L3, CBLN4, MMP24, HELZ2,
EIF6, SCAND1, ZBP1, SOX18, LKAAEAR1, TCEA2, RGS19, MIR941-3, MIR941-1, MIR941-4, MIR941-2, C20orf204, ABHD16B, TPD52L2, PRPF6, MIR647, UCKL1, ZNF512B, SAMD10, MIR1914, UCKL1-AS1, PPP4R1L, MAP1LC3A, TP53INP2, MIR644A,
DYNLRB1, UQCC1, PIGU, NCOA6, RBM38, PHF20, FNDC11, PTK6, SRMS, MIR4325, PROCR, EDEM2, TRPC4AP, HMGB3P1, ACSS2, MYH7B, MIR499B, GSS, MIR499A, NPBWR2, MIR3194, CNBD2, MIR4532, PPDPF, OPRL1,
PMEPA1, PCK1, AAR2, EPB41L1, DUX4L4, CTCFL, CEBPB, SPATA2, STMN3, TRERNA1, DPM1, KCNG1, MOCS3, MIR645, UBE2V1, PEDS1, PEDS1-UBE2V1, BCAS4, RIPOR3, PARD6B, ITCH, TNFRSF6B, RAE1, MIR1289-2, BMP7,
GNAS, GNAS-AS1, MIR296, MIR298, MED26, ZGPAT, LIME1, SLC2A4RG, CBR4, EEF1A2, NPEPL1, STX16-NPEPL1, STX16, DNAJC5, RAB22A, LOC100506384, RNF114, DOK5, CYP24A1, ADNP, ANXA10, DDX60, SH3RF1, NELFCD, ARFRP1,
PTPN13, FER1L4, SNORD12, SNORD12B, SNORD12C, ZFAS1, COL20A1, CHRNA4, ARFGAP1, MIR4326, FLJ16779, MIR124-3, YTHDF1, NKAIN4, MIR3196, BIRC7, KCNQ2, APCDD1L, SLC9A8, RTEL1, RTEL1-TNFRSF6B, MIR4758, MIR4533, PPP1R3D, FAM217B,
SYCP2, ARFGEF2, DDX60L, CABLES2, RPS21, RBBP8NL, EDN3, CTSZ, ATP5F1E, LINC00029, LINC01056, ZNF831, MIR1257, ZNFX1, KCNB1, VAPB, OGFR, MRGBP, DDX27, GPHN, MIR646HG, CDH26, LINC00494, ATP9A, MYL9,
RAB5IF, GPM6A, TGIF2-RAB5IF, SLA2, TGIF2, CSE1L, PRELID3B, SLMO2-ATP5E, TUBB1, BHLHE23, PSMA7, HRH3, ADRM1, LAMA5, NEK1, MIR133A2, B4GALT5, TCFL5, COL9A3, DPH3P1, SLCO4A1, SLCO4A1-AS1, DSN1, RMST, SPATA4,
ASB5, MARCHF1, LSM14B, MTG2, GID8, SLC17A9, CLCN3, LINC00659, APCDD1L-DT, NDRG3, MIR3646, TTPAL, SNAI1, PTPN1, SPCS3, CRMA, MIR1-1, TSHZ2, PREX1, DLGAP4, AGA, STAU1, KCNK15, CCN5, LINC01260,
OSBPL2, OSER1-DT, DIDO1, PKIG, SERINC3, NFATC2, PTGIS, GATA5, GDAP1L1, FITM2, R3HDML, NCOA3, FSTL4, LOC100131496, OSER1, PCMTD2, SS18L1, MIR1-1HG, MTCL2, WDR17, OSBPL10, MIR3616, VEGFC, RIMS4, ZMYND8,
LUZP2, FRG2, TP53RK, SLC2A10, TTI1, LOC100287792, ADIG, JPH2, TLDC2, ADA, RPRD1B, SLC35H1, MKRN7P, ZNF663P, ZNF334, ELMO2, OCSTAMP, CDH22, SLC12A5, CD40, NCOA5, HNF4A, TGM2, BPI, SNORA71A,
SNORA71E, SNORA71B, SNORA60, SNHG17, SNORA71C, SNORA71D, SNHG11, RALGAPB, L3MBTL1, SRSF6, MROH8, MYBL2, SULF2, VSTM2L, LINC00489, SAMHD1, WFDC12, KCNS1, WFDC5, STK4, YWHAB, PI3, SEMG2, UBE2C, TNNC2,
WFDC11, WFDC9, WFDC10A, SPINT3, WFDC6, EPPIN-WFDC6, EPPIN, WFDC10B, WFDC13, KIAA1755, SLPI, RBPJL, SYS1, TP53TG5, SDC4, GPX8, MIR449C, MIR449B, CCNO, MCIDAS, MIR449A, IFT52, RPN2, GTSF1L, BLCAP,
NNAT, GHRH, MANBAL, LOC63930, DHX29, CTNNBL1, ACTR5, SLC32A1, TOX2, SACK1D, PPP1R16B, STK4-DT, PABPC1L, SEMG1, RNF138P1, PLTP, CTSA, PCIF1, SNX21, SLC13A3, MMP9, WFDC2, PIGT, MATN4, TRAPPC12,
CDC20B, SRC, MTREX, MIR5687, RNASEH1, ADI1, RNASEH1-DT, LINC01304
